microRNA set: bisphosphoglycerate mutase activity
Species: Homo sapiens
Database: miEAA, miRPathDB GO Molecular function mature

microRNAs (30):
hsa-miR-1207-5p hsa-miR-1233-5p hsa-miR-3126-5p hsa-miR-3184-5p hsa-miR-3665 hsa-miR-3907 hsa-miR-3944-5p hsa-miR-423-5p hsa-miR-4268 hsa-miR-4302 hsa-miR-4448 hsa-miR-4504 hsa-miR-4688 hsa-miR-4697-3p hsa-miR-4756-5p hsa-miR-4763-3p hsa-miR-483-5p hsa-miR-486-3p hsa-miR-542-3p hsa-miR-657 hsa-miR-6733-3p hsa-miR-6743-5p hsa-miR-6772-3p hsa-miR-6778-5p hsa-miR-6801-5p
hsa-miR-6804-5p hsa-miR-6873-5p hsa-miR-6875-5p hsa-miR-7112-5p hsa-miR-7845-5p
